Transcription factor: YBX3 (Y-box binding protein 3)
Species: Homo sapiens
Database: ChEA3 tissue library, circulatory
Content: genes co-expressed with the factor in samples of this tissue

Co-expressed genes (300):
MARK1 CMYA5 POPDC2 STYXL2 APOBEC2 CISH COBL PCDH20 AC013461.1 HP TECRL AKAP6 ATP11A HRH2 SYNM ACTA1 UBE2L2 RP11-317F20.2 CLIC5 NUDT4 SPTB MYO18B MESTP1 CDH19 HSPB7
RP11-766F14.2 CTA-125H2.3 KCNIP2 PDE3A ACTN2 MYPN CSRP3 TMOD1 RBPMS2 MPP3 TATDN2P1 AC007618.3 DGKD GALNT17 DCP1B DES PKP2 QKI UNC45B STAT3 GRAMD4 PPP1R1A ESRRG CASZ1 MYOT
NDUFB5P1 RPL7L1P3 CTNND2 ALPK3 HPR RBMX2P4 FILIP1 RP1-37M3.8 MAPK4 ADAMTS9 KCNQ1 NRAP VIPR2 TTN ENPP4 NPY6RP IGSF9B APOD PROX1 PLCL2 SLC5A1 RP11-213G2.3 CACNA1C PLEKHA7 DAPK2
RYR2 BMPR1AP1 JPH1 DTNA CLIC6 QRFPR SRL HIPK2 CCDC197 KBTBD12 PDLIM5 RP11-427P5.2 GARNL3 RP11-795J1.2 ZNF839P1 NEBL EPB41L4A EGLN3 TNNT2 PPM1L PPP1R13B CASQ2 BRINP2 MYOZ2 PPP1R9A
LONRF2 VPS26BP1 MRPS25 ABLIM1 EEF1DP3 PCNT GKAP1 GCOM1 CYP2J2 ANO5 FHIP1A PCDH9 MB GABRA4 MYOM3 PRSS50 SLCO5A1 RNF115 KALRN POPDC1 TLCD4 ATP2A2 TTC7B GPR22 ABRA
RP5-916O11.3 SMPX PDK4 CSNK1A1P1 RAB3IP LRRTM3 OPN5 SORBS1 MYH7 ADAMTS4 AC117490.2 TRDN AGO2 GTF2IRD1 PTP4A3 MLIP HIPK3 USP28 JPH2 TRIM63 PPTC7 MYL2 GPR17 OR52N3P SEMA6A
NMRK2 FAM135A TANC1 PCDHGB6 RBFOX1 RGS6 STRN AC004076.7 NIPSNAP3B CDIN1 ZNF750 CTNNA3 RPL17P19 NDRG4 SLC8A1 CKMT2 ETNPPL PALM2AKAP2 PRKAA2 OR56B2 TCAP GAS7 DENND5B MYL3 SLMAP
PDZD2 RRAGD NHLRC2 ADRB3 CRYAB RP11-119H12.1 MCF2L MTND1P21 PCP4L1 FYB2 PRSS46P RP11-183E9.2 SLC38A8 COQ8A RPS15AP34 NOD1 OR52N5 RP11-579O24.1 KRT8P24 OR52N1 PCDHGB9P ARHGAP5 DYRK1A CPEB4 RP11-159H10.4
OR56B1 CNKSR3 SLC25A4 PDE4DIP GJA3 CTB-50L17.14 ACOT11 MAST4 RAB21 SCN5A AKAP13 TBC1D1 ANKRD2 PIP5K1B C11orf96 EDNRB KLHL3 LRRTM2 PLN LPL PPFIBP1 AC006026.12 RP11-571F15.2 ADRA1A RAP1GAP2
SAMD4A VN2R3P PM20D2 SPARCL1 USP2 AC005105.2 SOX10 ZNF782 PCDHGA9 TNNC1 L3MBTL4 CEACAMP2 WNK1 AF121897.4 PLA2G2A EPM2A PDE4D C14orf180 CHD7 MYO15B PRSS45P XIRP1 SNRPGP3 RP11-420K10.1 HFM1
ITGB1BP2 CCSER1 RP11-129G17.2 TAC1 FABP3 HRC NDRG2 C8orf34 CYB5R5 PEX26 RILPL1 PRSS42P ZNF8 MPPED2 MYORG AFDN GCNT2 RP11-305L7.5 COX6CP18 MYZAP AP1S2 PM20D1 RP11-358D17.1 RP11-56H7.2 RP11-203L2.3
NR2C2 RP11-93M12.1 STAG3L5P KIF1B MYBPC3 PLIN5 OBSCN RAD51D LPP RPL7L1P2 BNIP3P30 BMP5 PRSS48 RP5-1087E8.2 ZFP57 ITGA9 CFL1P3 AAK1 TRIM55 HINFP USP49 PPARGC1B ADCY5 PLEKHA1 CLMN
